Organism: Homo sapiens
Source: miEAA, NPInter mature

microRNAs (5):
hsa-miR-224-5p hsa-miR-370-3p hsa-miR-495-3p hsa-miR-5688 hsa-miR-6893-3p

microRNA set: RP11-460C6.1
